ZNF541 (zinc finger protein 541)
Homo sapiens, ChEA3 tissue library, osteoblast

Content: genes co-expressed with the factor in samples of this tissue

Co-expressed genes (300):
COXFA4L2, IGLON5, LCE3D, BMP6, ARFGEF3, NXPH4, OR4D6, FGL2, PTPRH, GRB14, IGSF9B, TEK, APOA4, ATP1A3, DLX4, SLAMF9, CTB-60B18.17, RP11-155G14.5, SDAD1P4, CREB5, CA9, TREM1, SLC6A4, ISM2, RPL17P50,
RP11-441M10.1, MUC13, KCTD11, KISS1R, NDRG1, IL13RA2, MYOM3, AC008694.3, CREG2, ERO1A, OFD1P5Y, ENKUR, B4GALT4, ZP1, LLPHP1, RP11-686N4.1, TSPY2, PCOLCE2, RIMKLA, ADRA2B, DLK1, TCAF2P1, NTS, PPP1R14C, DHRS9,
RP11-432I13.6, CRLF1, KRT33B, RET, RP1-229K20.5, CGB3, OR52E2, CASKIN1, PLAT, DLX3, C2orf72, SLC2A5, GRIN1, PDE4C, MMP19, S100B, PAICSP6, ATG9B, COL22A1, TSKS, HSD3B7, F3, ANPEP, ENO2, DNASE1L3,
OR1J4, SPINT4, CH17-13I23.2, BICDL2, PFKFB3, PLA2G2A, IL33, NMNAT2, CFAP20DC, EEF1A2, ACOT11, LINC03040, ADSS1, AKR7A2P1, MXI1, MMP10, CTB-60B18.15, TPBGL, HILPDA, CTAGE6, TAS1R1, ERRFI1, GFRA2, CD55, TAF9B,
ITPR1, CNOT8, NTF4, STAC2, OR10W1, WNT9A, RP11-304F15.5, PRELP, TIMP3, KRT18P56, LCN1, SYNPO, FGF11, ADPRHL1, ANKRD37, MCHR1, EFNA3, PPP1R3C, CTB-60B18.6, IFNE, P4HA1, NPTX1, ALK, ALG1L2, SYT7,
SERPINE1, GABBR2, STK35, HTR5A, RHCG, PYGM, LHB, RPL23AP87, KCNA7, SPAG4, AQP10, SPRY3, OLFM1, OR10K2, FAM162A, RP11-61L23.2, RP11-679I18.4, NIM1K, RP11-93K22.1, RP11-107C16.2, RP11-10A14.8, RP11-232A1.2, APLN, ZNF395, CRACR2B,
UAP1, IGKV1D-37, MTCO1P7, SLC9B1P1, TRAV15, MGAT5, CDA, SCNN1B, INSIG2, TFR2, GYS1, ESYT3, PNMA2, CSHL1, DAW1, STAMBP, ADTRP, ADGRL4, RP11-249L12.1, GPI, OR5AP2, ANGPTL4, SEMG1, AC008264.4, SLC16A1,
BNIP3, EGLN1, SRD5A3, CDON, CAMKK1, HTR6, CFAP96, PLOD2, GPR146, MTND2P19, CSPG5, PAQR9, ZBTB8OSP1, MCF2L, RP11-491H9.4, RP11-474D14.2, FRG2HP, NEUROD4, RP11-335E14.1, PPP1R3G, MT3, TCAF2, C10orf90, VLDLR, ALOX15B,
SLC2A13, BPNT2, NIPAL3, MTND1P34, CLDN14, ATF5, GNRH1, GJC2, GPER1, CGB2, LRRC8C, PTPN22, MNMIP1, PFKFB4, EIF4EP4, PGF, PGK1, CTB-60B18.10, ZNF474, RP11-196G11.1, KDM3A, KRT8P43, FIBCD1, FAM13A, HLA-J,
GGT8P, OR1J2, PODXL, KRT8P32, CGB7, PTHLH, LRRC10B, SYTL3, AADACL2, BRD7P6, RP11-77P16.3, LOX, SYNGR3, GBE1, SLCO4A1, ADGRG1, OR4G1P, RP11-23J9.3, BNIP3L, ARL6, LXN, OSCAR, KCTD9, CDCA4P3, WFIKKN1,
TPD52, XXBAC-BCX360G3.2, XXBAC-BPG554J19.2, XXBAC-BPG541D20.6, DKKL1P1, ZNF680P1, GIPR, B4GALT1, OR1Q1, B3GNT4, TPD52L3, CA12, TESPA1, GLYATL1, IGFBP3, PKP3, AC005178.1, CTC-523E23.10, OR51A4, OR5AW1P, RP11-161P17.2, SAGE2P, DEPP1, ZPLD1, UGT1A9,
ASCL2, RP4-614C10.4, WASF5P, CCT6P4, ALDOC, VKORC1, AC226150.3, RP11-313I2.5, SMIM21, BNIP3P2, PIGCP1, SLC6A8, WFDC3, ECEL1, OR2A5, HHLA1, KCNC4, CTD-2345H1.1, IFNA10, IGKV2OR22-3, MYCLP1, NMD3P2, OR5M7P, RP1-274L7.3, RP11-56P9.6
